dinucleotide phosphatase activity
Homo sapiens, Harmonizome dataset GO Molecular Function Annotations 2025

Link: http://amigo.geneontology.org/amigo/term/GO:0004551
Set type: molecular function
Association: gene-molecular function associations from curated gene annotations
Measurement: association by literature curation

Genes (8):
CILP, CILP2, ENPP1, ENPP5, NUDT12, NUDT13, NUDT17, NUDT6
